GO term: positive regulation of cell migration involved in sprouting angiogenesis
Species: Canis lupus familiaris
Database: Gene Ontology annotations
Description: Any process that increases the frequency, rate or extent of cell migration involved in sprouting angiogenesis. Cell migration involved in sprouting angiogenesis is the orderly movement of endothelial cells into the extracellular matrix in order to form new blood vessels contributing to the process of sprouting angiogenesis.
Identifier: GO:0090050
Parent terms: is a positive regulation of blood vessel endothelial cell migration; is a regulation of cell migration involved in sprouting angiogenesis
Regulates: positively regulates cell migration involved in sprouting angiogenesis
Aspect: biological process
Evidence codes: IBA biological aspect of ancestor; IEA electronic annotation; ISS sequence or structural similarity

Genes annotated directly (2):
- SRPX2 (sushi repeat containing protein X-linked 2): involved in, IBA; IEA
- VEGFA (vascular endothelial growth factor A): involved in, ISS

Genes annotated directly: involved in, IEA (11):
- ANXA1 (annexin A1)
- PIK3C2A (phosphatidylinositol-4-phosphate 3-kinase catalytic subunit type 2 alpha)
- RHOJ (ras homolog family member J)
- HMOX1 (heme oxygenase 1)
- AKT3 (AKT serine/threonine kinase 3)
- TGFBR3 (transforming growth factor beta receptor 3)
- FGFBP1 (fibroblast growth factor binding protein 1)
- GATA2 (GATA binding protein 2)
- ABL1 (ABL proto-oncogene 1, non-receptor tyrosine kinase)
- GREM1 (gremlin 1, DAN family BMP antagonist)
- FOXC2 (forkhead box C2)
